# short labellar taste bristle S-b

Organism: Drosophila melanogaster
Source: Alliance of Genome Resources curated wild-type expression

Bitter-sensitive short labellar taste bristle that detects a wide range of bitter stimuli, with a greater response to most stimuli than the S-a group (Weiss et al., 2011).

Genes expressed here (22):
- Gr5a (Gustatory receptor 5a): (adult stage, in situ reporter)
- Gr32a (Gustatory receptor 32a): (adult stage, in situ reporter); (adult stage, in situ reporter) PMID:21262465; 1 more
- Gr64c (Gustatory receptor 64c): (adult stage, in situ reporter) PMID:25702577
- Gr22f (Gustatory receptor 22f): (adult stage, in situ reporter) PMID:12362054; (adult stage, in situ reporter); 1 more
- Gr59a (Gustatory receptor 59a): (adult stage, in situ reporter) PMID:21262465; (adult stage, in situ reporter)
- Gr33a (Gustatory receptor 33a): (adult stage, in situ reporter); (adult stage, in situ reporter) PMID:29133786; 1 more
- Gr22e (Gustatory receptor 22e): (adult stage, in situ reporter); (adult stage, in situ reporter) PMID:21262465; 1 more
- Gr39b (Gustatory receptor 39b): (adult stage, in situ reporter) PMID:21262465; (adult stage, in situ reporter)
- Gr64e (Gustatory receptor 64e): (adult stage, in situ reporter); (adult stage, in situ reporter) PMID:25702577
- Gr36a (Gustatory receptor 36a): (adult stage, in situ reporter); (adult stage, in situ reporter) PMID:21262465
- Ir56a (Ionotropic receptor 56a): (adult stage, in situ reporter) PMID:25123314
- Ir56b (Ionotropic receptor 56b): (adult stage, in situ reporter) PMID:25123314
- Gr66a (Gustatory receptor 66a): (adult stage, in situ reporter) PMID:21262465; (adult stage, in situ reporter) PMID:12362054; 1 more
- Gr39a (Gustatory receptor 39a): (adult stage, in situ reporter) PMID:21262465; (adult stage, in situ reporter)
- Gr36c (Gustatory receptor 36c): (adult stage, in situ reporter); (adult stage, in situ reporter) PMID:21262465
- Gr89a (Gustatory receptor 89a): (adult stage, in situ reporter) PMID:21262465; (adult stage, in situ reporter)
- Gr59b (Gustatory receptor 59b): (adult stage, in situ reporter) PMID:12362054
- Gr64b (Gustatory receptor 64b): (adult stage, in situ reporter) PMID:25702577
- Gr64f (Gustatory receptor 64f): (adult stage, in situ reporter)
- Gr8a (Gustatory receptor 8a): (adult stage, in situ reporter) PMID:21262465; (adult stage, in situ reporter) PMID:22279227; 1 more
- Gr28a (Gustatory receptor 28a): (adult stage, in situ reporter); (adult stage, in situ reporter) PMID:21262465
- Gr28b (Gustatory receptor 28b): (adult stage, in situ reporter) PMID:21262465; (adult stage, in situ reporter); 2 more

Identifier: FBbt:00048162
Synonyms: broad bitter-sensitive labellar taste bristle S-b; S-b sensillum
Parent terms: is a short labellar taste bristle; is a bitter-sensitive labellar taste bristle
